# duodenal ulcer

Organism: Xenopus tropicalis
Source: Alliance of Genome Resources disease annotations
Evidence codes: IEA electronic annotation

A PEPTIC ULCER located in the DUODENUM.

Associated genes (7):
- aco1 (aconitase 1): implicated via orthology, IEA based on Aco1 (Rno)
- cftr (cystic fibrosis transmembrane conductance regulator): implicated via orthology, IEA based on Cftr (Rno)
- slc11a2 (solute carrier family 11 member 2): marker via orthology, IEA based on Slc11a2 (Rno)
- stat3 (signal transducer and activator of transcription 3 gene 1): implicated via orthology, IEA based on Stat3 (Rno)
- stat3.2 (signal transducer and activator of transcription 3, gene 2): implicated via orthology, IEA based on Stat3 (Rno)
- vegfa (vascular endothelial growth factor A): marker via orthology, IEA based on Vegfa (Rno)
- vegfb (vascular endothelial growth factor B): marker via orthology, IEA based on Vegfa (Rno)

Identifier: DOID:1724
Synonyms: Curling's ulcer; Curling's ulcers; Curling ulcer; duodenal ulcers; stress ulcer
Parent terms: is a peptic ulcer disease
